# UUGCAAU

Organism: Gallus gallus
Source: miEAA, miRBase Seed family mature

microRNAs (1):
gga-miR-7469-5p
